Organism: Saccharomyces cerevisiae S288C
Source: Gene Ontology annotations
Aspect: biological process
Evidence codes: IEA electronic annotation; IMP mutant phenotype

Genes annotated directly (2):
- FAT3 (Fat3p): involved in, IMP PMID:23349476
- RSB1 (phospholipid-translocating ATPase RSB1): involved in, IEA

Further genes annotated to more specific terms (9):
PXA2 YAT2 YAT1 FAT1 FAA1 CAT2 FAA4 FAA2 PXA1

GO term: long-chain fatty acid transport
The directed movement of a long-chain fatty acid into, out of or within a cell, or between cells, by means of some agent such as a transporter or pore. A long-chain fatty acid has an aliphatic tail containing 13 to 22 carbons.
Identifier: GO:0015909
Parent terms: is a fatty acid transport
Child terms with annotated genes: carnitine shuttle (3); long-chain fatty acid import into peroxisome (3); long-chain fatty acid import into cell (3)
